Organism: Mus musculus
Source: MSigDB 2026.2.Mm, GO biological process

Members (54):
- Cdc42 (cell division cycle 42)
- Agr2 (anterior gradient 2)
- Fgf10 (fibroblast growth factor 10)
- Wfdc2 (WAP four-disulfide core domain 2)
- Pkd1 (polycystin 1, transient receptor potential channel interacting)
- Rbpj (recombination signal binding protein for immunoglobulin kappa J region)
- Errfi1 (ERBB receptor feedback inhibitor 1)
- Sav1 (salvador family WW domain containing 1)
- Foxa2 (forkhead box A2)
- Map2k1 (mitogen-activated protein kinase kinase 1)
- Foxp1 (forkhead box P1)
- Col6a1 (collagen, type VI, alpha 1)
- Aimp2 (aminoacyl tRNA synthetase complex-interacting multifunctional protein 2)
- Trp73 (transformation related protein 73)
- Adamtsl2 (ADAMTS-like 2)
- Cmtm6 (CKLF-like MARVEL transmembrane domain containing 6)
- Wnt7b (WNT family member 7B)
- Thrb (thyroid hormone receptor beta)
- Thra (thyroid hormone receptor alpha)
- Sox9 (SRY (sex determining region Y)-box 9)
- Wnt2 (WNT family member 2)
- Tmem38b (transmembrane protein 38B)
- Hoxa5 (homeobox A5)
- Fosl2 (fos-like antigen 2)
- Klf2 (Kruppel-like transcription factor 2 (lung))
- Grhl2 (grainyhead like transcription factor 2)
- Ppp3r1 (protein phosphatase 3, regulatory subunit B, alpha isoform (calcineurin B, type I))
- Ncor2 (nuclear receptor co-repressor 2)
- Fgfr4 (fibroblast growth factor receptor 4)
- Creb1 (cAMP responsive element binding protein 1)
- Foxa1 (forkhead box A1)
- Map2k2 (mitogen-activated protein kinase kinase 2)
- Stra6 (stimulated by retinoic acid gene 6)
- Srsf6 (serine and arginine-rich splicing factor 6)
- Nkx2-1 (NK2 homeobox 1)
- Fgf7 (fibroblast growth factor 7)
- Rbbp9 (retinoblastoma binding protein 9, serine hydrolase)
- Fgfr2 (fibroblast growth factor receptor 2)
- Nfib (nuclear factor I/B)
- Bmp4 (bone morphogenetic protein 4)
- Hmga2 (high mobility group AT-hook 2)
- Foxp4 (forkhead box P4)
- Yap1 (yes-associated protein 1)
- Fgfr3 (fibroblast growth factor receptor 3)
- Shh (sonic hedgehog signaling molecule)
- Ascl1 (achaete-scute family bHLH transcription factor 1)
- Fndc3b (fibronectin type III domain containing 3B)
- Igf1 (insulin-like growth factor 1)
- Spdef (SAM pointed domain containing ets transcription factor)
- Foxp2 (forkhead box P2)
- Rcn3 (reticulocalbin 3, EF-hand calcium binding domain)
- Gata6 (GATA binding protein 6)
- Lta4h (leukotriene A4 hydrolase)
- Foxj1 (forkhead box J1)

Set: GOBP_LUNG_EPITHELIUM_DEVELOPMENT
lung epithelium development
Exact source: GO:0060428
